GO term: structural constituent of nuclear pore
Species: Candida tropicalis MYA-3404
Database: Gene Ontology annotations
Description: The action of a molecule that contributes to the structural integrity of the nuclear pore complex, a protein-lined channel in the nuclear envelope that allows the transfer of macromolecules.
Identifier: GO:0017056
Synonyms: nucleocytoplasmic transporter activity
Parent terms: is a structural molecule activity
Aspect: molecular function
Evidence codes: IEA electronic annotation

Genes annotated directly (2):
- CTRG_04812 (uncharacterized protein): enables, IEA
- NSP1 (FG-nucleoporin): enables, IEA
